UDP-N-acetylgalactosamine transmembrane transport
Macaca mulatta, Gene Ontology annotations

The directed movement of UDP-N-acetylgalactosamine into, out of or within a cell, or between cells, by means of some agent such as a transporter or pore. UDP-N-acetylgalactosamine is a substance composed of N-acetylgalactosamine, a common structural unit of oligosaccharides, in glycosidic linkage with uridine diphosphate.

Identifier: GO:0015789
Parent terms: is a pyrimidine nucleotide-sugar transmembrane transport
Aspect: biological process
Evidence codes: IEA electronic annotation

Genes annotated directly (2):
- SLC35D1 (solute carrier family 35 member D1): involved in, IEA
- SLC35D2 (solute carrier family 35 member D2): involved in, IEA
